# ZIC2 (Zic family zinc finger 2) (part 1 of 4)

Organism: Homo sapiens
Source: GTRD 20.06
Method: at least one ChIP-seq meta-cluster of the factor in the promoter, -1000 to +100 bp from the transcription start site

Bound genes (10005):
ENSG00000243479, CD101-AS1, XRN1, GLB1L, ENSG00000188223, RPL31, ERAP1, POGLUT3, AL359881.3, ENSG00000253481, ARHGAP5, SLPI, LINC00690, FBXO32, CFAP298, SNORA17A, DDX3X, PINX1, GABPB2, TPM1, AC025822.2, ENSG00000250900, ENSG00000269019, ITGB2, LINC02200,
MMUT, PIGT, FOXN3, ARHGAP10, ENSG00000272869, ENSG00000258457, H4C5, NEK6, PERP, PCGF1, ENSG00000279227, FCGR2A, ZBTB38, ACSF2, CDC6, SLC4A1AP, DXO, SRSF2, HOXC-AS1, NAE1, CDIP1, ENSG00000271938, RINT1, PNMA2, DHX38,
ENSG00000279865, SEC61G, C19orf53, ENSG00000260669, ENSG00000229167, LRPPRC, NSMF, TALDO1, PIM3, LEMD3, MTERF4, LEPR, HEXIM2-AS2, ARHGDIG, EEFSEC, LARP6, LOC124907890, FASN, FSD2, ANKFY1, DMGDH, SLC12A5-AS1, PRAME-AS, REEP1, MAP3K13,
EML2, KLHDC8A, RN7SKP127, ACTL6B, ENSG00000279140, MAGI2-AS3, SLC35G2, ENSG00000257800, AL020997.2, EPM2A, ZNF790-AS1, PPP1R12C, TRIP6, AL356488.2, ENSG00000257921, EOGT, RNF213, ANXA3, ALPP, FLT3, IL4I1, AC002511.1, SFR1, TRAF7, EPOR,
IDH2, EED, APOO, TMEM259, NANS, PNPLA8, LFNG, DHX58, UBAC2, CPAP, ATP2A1-AS1, STEEP1, STX16-NPEPL1, ENSG00000197182, EFR3A, RASAL1, GRASLND, LAPTM4B, F7, ENSG00000228835, ENSG00000233825, RAB32, LTAP1, AC009570.1, ENSG00000258384,
ENSG00000258569, EIF2AK1, PAFAH1B2, SCRIB, ALDOA, NIF3L1, ARFIP2, AIFM1, CHCHD3, GALNT7-DT, TGIF2, AC027763.2, SHISAL2B, SETD1A, CELF1, NBR1, CAMK2A, MTIF3, SMG7, DUSP6, DGCR8, CLPB, PMP22, CAP2, ZNF436,
AC019131.1, EIF5, AC093503.1, FUZ, PFKP, AP001469.1, HECW2-AS1, ZCCHC2, HSPA4, ZNF319, AL357314.1, RGS9, GGTA1, MTMR14, FAM66C, ISL2, LOC101929457, CTC1, ENSG00000244300, ENSG00000228903, SNORD12C, PLPP6, ITGB3, AC106875.2, BCL9L,
ZDHHC22, SNORA18, ENSG00000260572, LIN7C, ENSG00000273654, AQR, ZNF385B, SDC3, RNF4, LIPT2, KDM8, ENSG00000254678, FAM20C, SON, HAUS2, NAT10, WIZ, FIGNL1, ABCE1, ZFAND2B, MYOM3, SERINC1, ENSG00000236591, CCDC86, SLC41A1,
RHOB, TUFT1, RUFY4, GPER1, SULT2B1, CEACAM1, RNF141, LINC01460, CFAP263, IFT27, UAP1L1, MBD2, ABCC10, DOK1, MAPK8IP3-AS1, PSMB8, ING5, KYAT1, ENSG00000230481, PNPT1, TSEN2, IL20RA, NCOA1, SEPSECS, SF3B4,
UNC80, ARHGEF7, TGFBR3L, PPM1G, AC128687.2, ZNF490, ID2-AS1, ENSG00000227910, METTL5, KLF11, TPRXL, AC003991.1, KRTAP5-AS1, CYP51A1, EBF4, CDC42EP1, RUBCN, FOXB1, LDLRAP1, GMFG, SNORA33, TFPT, FAM184B, HOXA11-AS, AL355075.3,
ENSG00000271335, MRPL15, ATP2B1-AS1, KMT2C, PARD3B, ZNF384, CYP1B1, KIF12, SIAH2, KLHDC9, ENSG00000279781, AC083843.2, KCTD6, GTF2E1, GPD1L, TMEM205, ENSG00000259753, PTRH1, ASH2L, TNFRSF19, NPC2, ALOX12P2, LOXL3, CENPT, MYBPC1,
SKOR1, ENSG00000196826, PRPF4, PRR7, ATP2B1, CT75, AREL1, ST6GAL1, SOX21, TMT1B, TFB1M, CCDC74BP1, LYPLA2, IGF2R, LCA5L, NSG2, TMEM238L, FMNL3, ARNT2, GPHN, NIFK-AS1, SRCAP-AS1, ENSG00000270748, MIR210, MIPEPP3,
TUBB4A, FMO5, ENSG00000281881, CASD1, IGHD5-24, FAM220A, AL365436.2, MT1F, RABGAP1, FBXO31, RTF2, ENSG00000213981, YY1, AL360270.3, ENTPD8, CCNL1, SBNO2, Z83851.1, RFXANK, ENSG00000255790, SPOCD1, ZSWIM7, SDHAF3, MYL12A, IFT38,
ROMO1, NEAT1, RORA-AS1, ENSG00000273155, SYNE2, ENSG00000174840, STPG3, NRXN2, SLC25A16, RDX, MAPRE1, EPHB1, SLC19A1, GAS1, DYNLT2B, ABHD6, RB1, ABCB6, AL162464.1, TRIM65, CCDC110, LOC124902453, TCN2, PIRT, NR5A2,
TMEM163, C12orf76, LINC00570, ITPR2, AC092720.1, SETD3, ENSG00000237557, SNX16, NOXO1, MESD, PXMP4, NKX2-1, AC026770.1, LOC105370792, PBX2, ENSG00000259498, AL590714.1, CEP76, SLC24A1, AC099063.1, NPAS3, RSPH1-DT, DPP7, KIF26A, FAT1,
GGH, ATP6V0D1, ZER1, TTC41P, ERBIN, AIF1L, BEST3, MELTF, HM13-AS1, COPB1, AC005726.1, ADGRL2, MAP3K21, ZBTB9, ELAC2, ATP6V0D1-DT, NELFCD, ATXN7L1, PPIG, MED20, RFTN1, AKT1, TMCO1, BLOC1S1, TOGARAM1,
MDK, RBBP9, ENSG00000235084, CD274, HLA-DMA, SOWAHC, PITPNM2, RUNDC1, CEP85, HDAC2, CPTP, BAZ2A, GPT, RNU6-925P, TNFSF13, NFU1, IL17RB, INKA2-AS1, GALNT9, PITPNC1, PIP4K2B, ATP6V0B, ACVR1, MTMR10, ZNF211,
SEC23A-AS1, ZBTB3, SNRPA1-DT, MAP4K5, ENSG00000267110, CT62, DDX47, TIPRL, SCAF1, WDR59, EMC1-AS1, C2orf42, RPL10A, ASB10, ORAI3, RAB9A, SEC14L1, RDM1P5, JPH3, GTF2B, AL450263.1, CIAPIN1, NRN1, GTF2IP4, TNFRSF11B,
ENSG00000271918, PRKD3, ZNF569, ENSG00000228616, ANKRD46, MAEA, SPECC1-DT, C9orf72, LINC01352, LGALS7B, DCBLD2, USP34, LEMD2, LMNB1-DT, ZFP30, TMEM44, CDK7, CTPS1, PRDM10, H2BC18, MCM3AP-AS1, COA7, QSOX1, YEATS4, DAP3,
TRMT11, PDXDC2P-NPIPB14P, LOC100288637, FERMT2, THRA, THAP7-AS1, SCN9A, ENSG00000255872, DGCR6L, KIF9, ENSG00000253669, LINC02889, C1orf159, U2SURP, HTATSF1, SHISA3, ZAP70, DIRC3, MIR6790, CENPQ, CCDC91, MRPL4, ENSG00000253125, SYNE4, COX6A1,
RNU6-2, ENSG00000204422, DHRS1, CCNE1, CLN6, AC137590.2, PDCD10, USP21, GHET1, BDKRB2, TFAP2C, XRCC6, SH3RF1, SLC38A4-AS1, RAPGEFL1, MIR4716, COL24A1, AC024614.1, THAP8, AL669970.2, WNT7A, CALD1, BCAS4, MRPL55, IFT20,
MFAP4, ABHD11, ASB1, BLOC1S5, PHACTR3, ENSG00000255045, SPTBN1, RNF213-AS1, ATP1A1-AS1, AC099684.3, RANBP9, NCBP1, ZSCAN21, DNAH14, MIR3678, AC020922.4, GNAI3, BCKDHB, PRKRIP1, DENR, JMJD4, NECTIN1, AVPR2, EOLA2, ENSG00000270177,
STRADB, AC020658.3, AL157888.1, CCDC28B, NUP62, SNHG19, PRMT2, TRAC, ENSG00000256377, LINC00662, PLA2G12A, DGLUCY, SRP14-DT, IRAG1, ENSG00000267653, ATP5MK, RAB10, ENSG00000252211, ENSG00000272894, ENSG00000273269, AXIN2, COX7C, PRDX6, HNRNPF, ENSG00000261029,
ING4, ENSG00000236008, PCBP3, MTHFD1L, PPIA, NPB, CIBAR1, ENSG00000260051, FAM167A, CAMSAP1, RPL7L1P8, PNN, RAB26, FAM174A, DCAF1, ENSG00000228807, AIMP1, GMPR2, RACK1, KMT5C, AC023509.3, FBXW7, PCDH1, SNORD15A, DNAJB12,
SAMD4A, UBE2H, EPHA5-AS1, IL11RA, RPN1, SPINK6, PLBD2, RASGEF1C, KRT7, ESAM, GAS7, IPO8, CHMP4C, ENSG00000260404, GIPC3, AZGP1P1, CCNA2, AC005332.1, DCBLD1, PA2G4, ZNF25-DT, AC007923.4, ATG13, ENSG00000280607, KLF3,
TACC1, PIM2, RPTOR, ENSG00000280422, ENSG00000256725, AC009163.7, EMC1, RNF215, AL354824.1, SNAI3-AS1, LAMC3, PHOSPHO2, CLK2, UFM1, ROGDI, NFE2L1, RHEBL1, PRKCE, EIF4E1B, SNORA50C, ENSG00000271991, PRKCZ, WWC2-AS2, CDK13, ZNF222,
PPIL4, HIVEP2, LOC105379342, CEP70, IQCN, ENSG00000227141, PDE8A, STX18, GFUS, CLCN6, ZNF513, ZFP36L1, EFCAB7, DGUOK, DHX34, ATP7A, SMG5, ALPK1, KIAA0586, TFIP11, NCDN, SEC62, JRK, HOXC9, TIMM44,
ZBED1, H2BC15, CDC20B, ASL, LINC01347, DGAT2, TBC1D8, GTF2H1, FOXC1, DNAI4, GK5, LIX1L, WASHC2A, LOC124904890, ERLIN2, AC017083.1, ENSG00000253320, GPATCH3, AC048341.2, PCSK6, RNF41, LENG9, CASP2, LOC93429, TMC8,
PARP6, DRG2, PKD1, IKBKG, LURAP1L, ENSG00000273812, ENSG00000159247, EXO1, PTPRH, UQCR11, MYH10, NPHS1, HEATR5A, NDUFS4, ZNF543, ENSG00000237938, MRPL13, EXT2, ELMOD3, EIF4E, ENSG00000273129, CACNA1G, HMGN1, Z82244.2, AC005332.4,
ZNF791, ENSG00000257847, PRPS2, LIAT1, GNG10, AC092675.1, CALCOCO1, ADORA2A, SRRM2, HTT-AS, REG4, AC133552.5, SMARCA2, RN7SKP91, SPATA7, ZNRD2, GAU1, PACSIN2, ENSG00000226419, RNF139-DT, ENSG00000122043, FKBP2, RHOT1, AC004584.3, NALCN,
ICE2, USP16, DRAP1, ORAI2, DCP2, TMEM237, PTCD1, GALNT3, IQANK1, BASP1-AS1, ENSG00000230337, ENSG00000272772, ZNF528, RNF181, IFI30, IKZF3, SZRD1, ABITRAM, GAS2, CABP1, DNAJC9-AS1, UMPS, NDUFC1, MRPS35, LLGL2,
DESI1, TCF3, ENSG00000260493, ENSG00000279691, GCC2-AS1, ZNF891, CMIP, PCDHAC1, TP53I13, QRICH1, KAT5, WNT9B, ANGPTL1, NDST3, CARD10, Z93930.2, PRMT3, MLLT6, PGGT1B, PPP1R3B, CCDC59, CYP4F22, RCHY1, CEP57, SCARA3,
NDUFAF1, RSAD2, AL353803.4, CBX6, ETFRF1, ELK3, GSN-AS1, MANCR, TOB1-AS1, ANKRA2, DDOST, GNB2, ATRN, MPP3, ANKH, EPSTI1, TSSC4, SEMA3C, FHIT, ABHD3, FAM162A, RING1, FOXRED1, MRTO4, HSPA12A,
HCG15, FADS3, ENSG00000180071, ZDHHC8, CLK3, MYO1B-AS1, DNAJC14, KCNIP2-AS1, DTYMK, ENSG00000279422, TBC1D22B, ZIC5, CMPK1, SMARCAL1, HACL2, YIPF4, EXD3, CCNYL2, CWF19L1, DNAH7, ESRP1, RAB1A, IRF3, ITGAD, ZSCAN5A-AS1,
ENSG00000230530, CDKN1A, DRC9, HMGB2, PER1, TESK2, AC103591.3, LAMA5, ZFAND2A, AP000936.1, ZDHHC23, TAF3, NT5C3A, EGFLAM, ENSG00000279257, GTF3C4, RAD54L, HIGD2B, DDN, MDM2, ENSG00000232874, PIP4K2A, SMTNL2, TC2N, MUL1,
EXOC3L4, LOC102724159, CDADC1, RHOT2, ENSG00000214145, TMPRSS9, TXNRD2, SCNN1G, ENSG00000219993, TMEM120B, PKIB, FRMD6, PSMD6, AC005288.1, ALDOC, RPL27, ENSG00000233797, HEXA, EMC10, MYOD1, ENSG00000215464, AC008641.1, NDUFA5, FGFR4, GNAS,
PLXNB1, DAB2, SFSWAP, CIART, LRMDA, ADAT1, ENSG00000234784, PAN2, TTYH2, CCAR2, RAB30, SMARCD2, AVL9, UBE3C, IFRD1, ENSG00000283263, S100A10, POU3F2, CCR10, CCM2, ACBD4, MTR, SH2D5, AP5Z1, FGF2,
ENSG00000225675, EPB41L2, HBP1, ENSG00000267986, MPST, AF129075.2, OSTM1, RGS12, AC068418.1, RBM7, ZC3H18, CFAP52, SLC6A3, PITHD1, NOL4L, GRIK4, ENSG00000223495, FIP1L1, ENSG00000223768, ZFP36L2, AL157392.5, LOC105369167, AGAP2, NGEF, RBM12B,
ANK1, RAC2, ANLN, TRIM32, AL031432.3, SHFL, RMDN1, NRG2, TK1, EMP3, CHRM3, POLG2, MIR1268B, NRP1, ELK4, ENSG00000255830, ENSG00000244627, ENSG00000217094, FAM193B, TMUB2, ATP10B, HOXD3, MOGS, PEBP4, CYCS,
ZNF155, CEP104, RBBP7, TCEA3, RN7SL2, ILDR1, HIKESHI, GRIFIN, RBFA, CLN8, MALAT1, IGLV11-55, CHEK1, AC135279.4, SMOC2, CKS2, MPPE1, TOMM34, MASTL, GIHCG, ENSG00000259675, IRF2-DT, ZNF627, ENSG00000267002, CRTC1,
NREP, NEDD4, CABLES2, RPS6KA4, MUC13, TBC1D9B, MIR1258, MARK2, ZC3H15, TRIM28, MED8, AP005137.2, IREB2, RBCK1, THUMPD3, ERC1, LEF1, ENSG00000238290, MRPL52, AC005625.1, ENSG00000244560, ENSG00000235214, MAD1L1, SLC25A33, KCNJ2-AS1,
ZNF10, CSK, ZIC2, RNF145, CENPP, REEP6, ENSG00000224497, PDLIM3, EHD4, CAGE1, MYNN, PEAK3, ARIH1, VTRNA1-3, CEP112, BNIP3L, CSPG5, ZBTB12, ZP3, N4BP2, TEX44, LINC02983, LINC02870, ENSG00000217801, SLC5A6,
ESR1, KAT6A, ZNF593, AMDHD1, IGDCC4, ENSG00000258957, GDI1, DOCK4, AC244453.2, AC044849.1, RNA5SP440, SLC52A3, DHX40, SACK1A, SYNE3-AS1, TRIM69, KPNA3, ENSG00000235790, C11orf24, ATAD3B, TSN, ENSG00000250979, ACTN1-DT, MRPL17, FGF8,
GPBP1L1, ENSG00000214796, APC2, SYNPO, SOX8, CKB, TP53I11, IL13RA1, SGIP1, UTP23, TOX3, ATP13A3, AC074011.1, ENSG00000167807, SNX30-DT, LONRF1, ZC3H6, KLHL17, ENSG00000260000, CBX4, MTFMT, ZC3H13, PARP3, ENSG00000214646, ENSG00000224614,
ENSG00000258404, ZC3H7B, EPHX2, ENSG00000282840, U2AF2, SAMD14, CCNB1IP1, MAP2K5, VAMP7, TOE1, SAXO3, PTCH1, PGLS, CEP20, RBM34, AARS1, PPAN, KANSL2, POMT2, CXCL16, LINC02777, FPGS, POLR3H, RALGAPB, ALKBH6,
TNS2-AS1, AKAP10, PANK1, HNRNPUL1, ENSG00000223669, S1PR2, AC006547.2, ENSG00000215878, ZNF233, MIR5087, ENSG00000249679, MTCH2, DNAJC19, AP003027.1, CLRN3, LENG8-AS1, CEP57L1, RNU4-1, ENSG00000256514, AL138995.1, ENSG00000259685, NLGN1, AC006111.1, ANKZF1, UQCRFS1-DT,
ZNF318, C17orf113, CLPTM1L, METTL14-DT, ZNF638, LINC01278, MIR27A, MLXIP, LOC101928093, DNAJB6, ENSG00000262560, KRT19, JMJD1C, AL928654.2, AP1B1, KLK8, HSPE1-MOB4, UBALD1, SLC35B1, NOP56, ADGRV1, DBI, GATA6, PPP2R1B, PACSIN3,
MMP25, SLC39A4, IVD, ZNF594-DT, ACBD3, BCAP29, MAFG, KMT2E, CEP128, AC005614.1, METTL1, AC005901.1, FUT8, HPS3, SPRY1, EVA1C, ADGRD1, SPSB3, ENSG00000249345, CDH2, PRKCD, RFC4, ALKBH3-AS1, ATP6V0A1, PRSS27,
LSS, BRI3, TGFBR2, CCDC33, PET100, CPZ, ITM2C, CASC9, ELOC, PPP2R2A, TAF5, MTCL1, NDUFA6, NTN1, NEU1, SLC9A8, ENSG00000230661, USP18, SLC16A7, SNORA13, ERI3, DCTPP1, LOC101929269, HNRNPD, SCARF2,
ENSG00000223813, LOC284788, C11orf65, G0S2, LINC01972, RNU6-9, ENSG00000203321, SCLT1, LHB, PPP1R3E, CKAP4, DIO2, MIR4479, LOC124903670, ADCY6-DT, TES, NUDT19, FKBP14, RNF10, AHCTF1, GAB1, AP2M1, CMTM3, KCNS3, ENSG00000226803,
THAP4, COPG1, LRRD1, COMMD10, ENSG00000186301, CIC, GNAI1, ENSG00000223803, ENSG00000262633, CNTROB, CIMAP1C, EWSR1, NECAP1, FANCA, PHACTR2, CD9, AP000424.2, HNRNPUL2, ENSG00000223734, HEATR5A-DT, ARNT2-DT, GPC1, ZNF646, KAT7, CPB2-AS1,
USP42, PHF20, SLC25A35, TAF1D, C18orf32, NFATC2, SAMD3, TRIP11, HARS1, NEUID, PRSS30P, AP2B1, DYNC1I1, SS18L2, SMARCD3, CEP89, TANGO2, C6orf120, SNORA14B, MYH3, PNMT, FXYD5, CFAP69, BRAF, KMT5A,
ENSG00000259251, ARHGEF15, ENSG00000260778, RN7SL525P, NR3C2, DBR1, MIR5689HG, IRF9, NXF1, UFSP2, AL023806.1, KPNA1, LOC124900193, CEP250, LYSET, RGS2, BET1, RNF166, PLEKHA8, BBS12, MLLT3, ACVR1B, ADRA1D, ZCWPW1, SYNC,
ATP7B, ENSG00000169093, ENSG00000260018, FUBP3, TBX3, SVIP, RPAP2, SVBP, VPS4B, ENSG00000280571, ENSG00000262660, WARS1, ENSG00000282836, BCAT2, FLJ33534, SIRT5, RBM45, OSER1-DT, ENSG00000246877, C2CD4C, RAB27A, ALG11, ITFG2-AS1, ENSG00000268869, CR1,
GS1-24F4.2, GNS, GEMIN2, C1QTNF2, ARAP1-AS2, PPM1L, KLF10, ENSG00000267299, CACNG8, SAYSD1, CCNI2, CACNB3, TTC13, ENSG00000249085, SF3A3, SH2D7, ANXA7, TMEM243, PITX3, EPHA8, TRIM23, ENSG00000232117, EIF2B3, SGSH, SS18L1,
NAGLU, DDX11-AS1, ENSG00000271002, HDAC6, CCNO-DT, ENSG00000262587, ENSG00000223799, ZXDC, DOCK8, MCOLN3, ENSG00000251450, ZNF34, SH2D3C, KCNB1, VANGL1, SARAF, ENSG00000197912, CEACAM6, PAPLN, DBP, LOC105370047, PISD, STK10, ZFAS1, MAST4,
AL591684.1, EN2, PIK3R2, ENSG00000120341, SPINK13, SLCO5A1-AS1, MVB12A, MYCL, FBXO46, FYTTD1, YTHDC1, ACOT11, RNU6-951P, PRICKLE3, H1-2, RALY, LINC01508, MARF1, MEAK7, RAET1L, UNC13D, SHC1, PTGES3, CSDE1, MICAL3,
FOXP4, CELSR3, AL121672.3, CTSA, SUGP1, CXXC5, ENSG00000250061, LINC03064, RAVER1, KLHL12, SYNGR3, PACC1, BBLN, CDK19, SLC71A2, L3MBTL2, RER1, SDHC, SFT2D2, ELAVL1, GCNT2, ASGR1, ENSG00000273961, NFATC4, FAM120B,
HEXD, SLC25A6, SLC16A11, ATXN7L2, TTC16, DHRS13, ECHDC2, PTGR1, IQCC, RPL38, RIPK4, MIR3188, MIR3613, RPSAP11, ITPRIP, PNISR, EIF4E2, AC023389.1, ENSG00000229498, RHBDF2, THYN1, CAPNS1, TEFM, ENSG00000248925, CLASP2,
PTMS, FGD2, CBX3P2, ARID1B, NXNL2, CARHSP1, SLC41A2, SELENBP1, RNF187, TM2D3, DUS4L, SLC1A4, NISCH, FXYD2, YTHDF3P1, ZNF628, CHST12, HS6ST1, PURG, COMMD1, AC093702.1, AC008738.1, CCT2, RPS2, DCLK2,
SPRED2, UBE2N, DDX19A, CLEC2D, AC121761.2, KCTD2, MAP4K1-AS1, CD27-AS1, NFIA, MAP3K5, NANP, GNL1, UNC119, RTEL1, ENSG00000214369, ENSG00000227589, ASPM, MED15, HAUS7, UHRF1, GRB14, DENND3, AQP1, DUSP3, DYNLL1,
ENSG00000156273, UPP2, ENSG00000273167, ENSG00000279692, AC011466.1, IGFLR1, GLUD1P2, YIPF5, GLUD1P3, LCLAT1, HOXA7, DNAJC3, IPO7, TCF12, ZDHHC7, TNFRSF10B, TTLL1, HMGCS1, ATP6V1B2, GPR3, BTAF1, PTPN14, MTRF1, GABARAPL1, GNAI2,
PTHLH, ANKRD54, CASTOR3P, RAD1, UBE2L3, ZNF337-AS1, PXN, PCED1A, GAPDHS, AP000347.2, CCNO, COL17A1, SHLD3, TMEM64, NIPAL4, AL118558.3, AGO1, NTSR1, TNFAIP3, SAR1A, IMP3, TMEM9, PGAP2, SMIM10L2A, SLC25A22,
RNF43, ATXN1, AL390037.1, IGHMBP2, SCAMP1, TMEM179B, MAP2K1, SF3A1, STK11IP, CALM2, AC105275.1, MEG3, ENSG00000267321, ENSG00000272192, NBPF19, FLJ38576, FOSL1, STAT5B, PABIR3, AC005256.1, TLCD3B, METRN, STIL, MAX, ENSG00000263212,
GIRGL, BAIAP2-DT, AL160291.1, ABHD2, ZFAT, NXPH1, GGT7, ITGA5, CUL3, IFFO1, ENSG00000224441, SOAT1, KCNH1, C4orf46, CPNE1, PPP3R1, DBF4B, LYNX1, HEXIM1, ERMP1, HSPE1, LOC100128079, EPHA5, SORCS2, RASA3,
BX322234.2, TMEM106C, AC104662.2, NCKAP5L, RNF32-DT, TLX1, POLR2K, TMEM30A-DT, MRPL21, LINC01102, ENSG00000283356, AC005828.3, AC027644.3, C2CD5, ANKRD13A, OSGEPL1, R3HDM2, AP000911.1, ACTR8, ZHX3, EGFR, FBXL18, SESN1, SNORD25, LIAS,
ZNFX1, CCDC68, PRNT, ARHGEF10, SNHG1, EXOC8, MED13L, TMEM198B, MIR5692A1, SLBP, R3HDM4, TDP2, TMEM256, KDELR2, BARHL1, MPHOSPH6, ZNF33A, KLF7, PWWP2A, RPL5P22, RELB, SNORA63B, CCNH, CHKA, SLC2A1-DT,
ISYNA1, ATP2A1, ZNF576, PRKCQ-AS1, ZNF598, AMN1-AS1, DHFR2, CCNT1, R3HCC1, ADCY3, TGFB3, HCG22, FRMD4A, WASH3P, GALNT7, CAPN1-AS1, RANGRF, ENSG00000112541, RAD21-AS1, ICAM4-AS1, TEX46, TBC1D1, SENP1, MLF1, SMNDC1,
SULT6B1, CFAP119, PRCD, CENPH, LINC01010, ETV3, NT5DC1, ACADSB, SRSF7, STAM, DISP2, PRPF38A, AL049629.1, U7, GPT2, COQ2, ENSG00000267852, SLIT1, SKIC8, INSIG1, GLYR1, ENSG00000269303, RPS21P5, LMTK2, M6PR,
DIPK1B, SNAPC5, ENSG00000247317, TDRD7, KIAA0930, XPNPEP3, ATP6V1F, DIP2C-AS1, USP53, FBXL3, P2RX2, SNORD104, CCN5, ELOA-AS1, PIGB, MRPL53, PTGER2, UNC5A, ZDHHC4, SNRPA, SPINT2, DROSHA, SH3GL3, MCTS2, NDRG1,
AL731577.2, LOC124900217, RNU5E-6P, ENSG00000267121, ETV5, NELFA, POLM, RNPS1, PPAN-P2RY11, VPS36, AC006026.3, HNRNPH2, SKAP1, ATG16L2, GLRX, PHF2, FN1, PGF, TMEM169, YTHDF3, BZW1-AS1, NEK7, ENSG00000272259, SUGT1, SRARP,
AHI1, AHNAK2, SPECC1, PAK2, CYB5D2, HYI, LRRIQ3, CLCF1, GTF2F1, AC024651.2, IMPA1, NOAZFP, MAPK10, ENSG00000251523, AC002310.2, STX6, AP000757.2, RBM25, AC004895.1, ENSG00000265257, BANP, GALNT18, ENSG00000279957, COL18A1-AS2, GRIN1,
MCTP2, TSC1, EIF2AK4, ENSG00000229970, C9orf85, LARP1, SULT1A1, CLDND2, ENSG00000283332, ZNF467, ALDH1A2, AL358115.1, UQCRC2, LTBP3, ENSG00000271538, ENSG00000233929, LACC1, ENSG00000223475, LOC124904332, FAM204A, POC1B-GALNT4, PBX3, AHSA1, MTERF1, METTL14,
CACNA1D, LOC107985532, SP3, B3GAT3, CAPS2, KPTN, SLC60A2-DT, GPSM1, DNAJA2-DT, CAMK2G, TMCO6, GNAL, CDK10, NPW, C12orf57, SUPT7L, TAPBPL, CTU2, MIR4733, RNU6-20P, ENSG00000259013, PROX1, HSPA13, JARID2-AS1, LRRC41,
HLCS, EFHC1, AFF1, DLG1-AS1, RBMX, NFS1, PRDX1, CPEB3, GALNT6, ENSG00000261420, DNAJC30, RASD2, AL513327.1, TAX1BP1, OARD1, GABPB1, SLC6A19, LRIG3, ACTN1, SNX5, TMEM18, VLDLR-AS1, WSB1, BIN1, TIMM17A,
JAK2, POMGNT2, ZNF561-AS1, MTIF2, TDG, SHBG, PRSS3, MTHFSD, FHL1P1, ENSG00000239985, CDC5L, SYT4, MFF, PPP1CB, LOC105374428, REPIN1, UBE2Q2, RPL17, ENSG00000247324, GATD1, ENSG00000227175, SLC60A1, GPHRA, RRP9, NFATC3,
LRRC28, WIPI2, NPHP3-ACAD11, ENSG00000149557, ZNF311, C6orf89, LOC100132078, MIA3, PHYHIP, RAB38, COL6A5, ENSG00000268858, VPS52, VEZF1, MYO10, ANGPT1, WDR83OS, MAN1A1, DUSP18, ARL4D, FAM117A, WDR5, ZFAND2A-DT, COL2A1, IFNAR2,
SLC38A1, MAGT1, TFDP2, ZRANB2-DT, ZNF438, NFIB, PODXL, RNU5F-1, GPS2, TMEM108, RWDD2A, NUP85, CELF3, INPP5K, MYORG, C1QL4, CSTF1, MIR1289-1, ACVR1C, EXOSC1, GLI2, NAMPT-AS1, MRPL2, VPS26A, AKR1A1,
ACSL1, SMIM22, PPP4R3A, CENPM, TBX1, ENSG00000272647, SMARCA5, AC005523.1, KCNIP2, ADPRS, ENSG00000270673, ZNF641, AC011445.2, COLGALT1, HIST1H3B, ACAP3, TBC1D5, ENSG00000254791, RRP1B, STK35, FNBP1L, NME6, FOXN4, EEF1A1, ETFBKMT,
PDCD6IP, TCF4-AS1, KLF2, MTMR2, DCUN1D5, NFX1, NUMA1, KRTCAP2, YME1L1, LYSMD1, SERTAD1, CHD3, EIF4G3, ENSG00000267642, RCL1, INO80, KCNA2, PLEKHA7, BRMS1, VDR, ZNF26, UFL1, PDE7B-AS1, LINC02593, CAMK2N2,
SQLE, TNFSF9, RF02164, LYPD5, BAMBI, HOXB-AS3, LMNB1, AC068234.3, MARCHF10, RPL34, KCNN4, DNAL1, LRRC2, TOMM5, JUND, AC009495.3, NEK10, IKBKB, IGF2BP2, LNC-LBCS, NKAPD1, E2F8, WSCD2, AGPAT4, PLEKHA4,
PHIP, DNASE1, CAPRIN1, ZNF18, DNAJC6, SLC16A6, LOC122526780, HOMER2, CSGALNACT1, PRRG2, NEFL, UBOX5-AS1, SDR39U1, CCDC157, AC025752.1, ENSG00000240050, PMAIP1, GMDS, RDH13, ELN, ENSG00000257681, SAP30BP, TIMM10B, ENSG00000272145, GTSF1,
IARS1, SECTM1, COX20, TAB2, PHYKPL, NID2, CWC25, SLAIN2, LINC01779, FLT4, PDE4DIPP6, NCAPH2, FIZ1, HSPB1, PRKCI, SSR4, ID2, CARNMT1, SALL2, ZNF219, RPL7, ZDHHC17, UCHL1-DT, CCL5, GPC4,
AC016738.1, PGM2, ENSG00000258658, ENSG00000259522, CDIPTOSP, BOP1, HOXA1, RAB21, MAP3K2, ENSG00000234571, LPIN2, ENSG00000266718, SLC25A23, CDH24, MARCHF3, PTPRD-AS1, KCTD5, CDH1, WDR25, ENSG00000242136, PPP1R15B, MXI1, CMC2, RASGRP2, MMAB,
EML6, ENSG00000270977, ENSG00000203497, JMJD1C-AS1, KCNQ4, ENSG00000262001, OGFOD1, SLC41A3, SYT14, CRLS1, FMN1, CKAP2L, WDFY3-AS2, ENSG00000245322, SGPP2, GFOD1, DHODH, ENSG00000274259, CIBAR1-DT, ENSG00000228393, COMTD1, ENSG00000229204, AFG3L2, RHOD, ENSG00000255236,
IMPDH1, UTP6, ZNF514, ENSG00000260742, IGFBP4, DCUN1D4, ENSG00000279673, C15orf61, MTX3, ZNF394, ENSG00000283402, AC022509.4, FCHSD2, BIRC3, MADD, ENTR1, HIF1A-AS3, PDF, RFX7, LBX1, STX4, POLK, SNORD49A, TRIM46, GPR39,
WDR45B, EXOC3, TRIM26, RAB13, DAND5, VIPAS39, FBLIM1, H1-3, H2AC16, CDC26, SIRT1, PGLYRP4, FLJ13224, NIPSNAP2, DSCAML1, LEFTY1, SCFD1, PANK1-AS1, TXNRD1, CXCL6, CEP120, KCTD1, ENSG00000233639, FGFR3, TIGD1,
SACK1E, SSBP3, LAMTOR5, CTDNEP1, SMARCA4, ENSG00000231584, ZNF425, C1orf74, SLC12A5, ENSG00000241383, AL035420.3, ABTB1, PCSK4, ENSG00000270604, TSC22D3, USP12, ZCCHC17, WASF2, CPA5, MPP1, SLC9A2, AC016831.1, APC, SNORA24, PYCR2,
SP2, EPB41L4B, EFHD2, TGDS, LAS1L, PCNT, PDCD6, NPRL3, AC018761.2, ING3, ADCK5, HEY2, ENSG00000259349, AFF4-DT, ARL6IP4, CCZ1, NRAS, PRRC2A, FANCL, ISG20, SLC26A11, AC098850.2, LINC01132, SPRYD7, PAQR5-DT,
ZNF778-DT, TTLL13, FOXK2, KATNB1, PRKAG1, ARPC2, NPTX1, ENSG00000279036, SLC23A2, CORO1C, DNAI7, KLC3, LOC124902923, KDM1A, TSC22D4, ZNG1E, VESTAR, UBQLN4, RAB11FIP4, PRSS16, UTP14A, AL136131.3, WNT5B, PLEKHG5, NHSL1,
PPP6R1, MARK3, LGR6, SLC35E1, ABCG4, RHPN2, NPHP3-AS1, CRYBG1, NSMCE1, PGAM5, AL132796.2, PSPC1, ITSN2, CUZD1, PHF23, ENSG00000264070, DBNL, PALM3, SLC30A9, LINC01353, INTS1, SLC25A10, MIR6124, THAP12, FLNC-AS1,
ETFA, SH3GL1, CREB1, CCDC88C-DT, IHH, FBXO41, ENSG00000233509, ENSG00000229539, MAGI3, SEMA3E, ENSG00000230138, LINC01342, ZKSCAN8, ZNF706, BORCS8, TXNDC17, TMEM128, AC100778.3, C5orf15, PKP2, HSF2BP, DPP9, RANBP3, ENSG00000268400, TLE6,
ENSG00000262583, ELF2, PTGDS, USP49, HAS2, ENSG00000272679, TRIO, TMEM183A, ADAM10, ASXL1, RAB11FIP5, ARL16, C2CD3, UST, CA14, LINC03014, NXPE3, AL137856.1, S100Z, RPL13AP20, IL16, HNRNPH1, FHIP1B, RNA5SP283, SERF2,
PHTF2, TPSG1, USP5, CDAN1, ELL3, TNRC18, ENSG00000253390, KLF14, OST4, NFKBIB, VDAC2, MEPCE, AL117332.1, OSBPL8, RFC1, RBBP4, ADI1, AC022916.1, RIOK1, ENSG00000254979, AC010997.3, RPIA, CLCN3, MAPKAPK5, KIFC3,
VPS18, FBXO30, CARS2, HEG1, AL132655.3, UCP2, TMEM181, DUS2, H2AC15, ATF5, MTF1, SPRYD4, KLHL41, ENSG00000258017, MRPL20-AS1, LRRFIP1, MYO1C, ENSG00000273331, ENSG00000227120, C9orf78, MATCAP1, SYTL1, KCNJ8, AC024451.4, ASPHD1,
MMS19, INTS6-AS1, SERTAD2, MAZ, APOC3, PGAP3, AC136475.5, RBPMS-AS1, B3GALT9, SH3TC1, LOC124901405, CEP164, AMFR, GLRX2, MNT, BRMS1L, GATB, RNU2-63P, AC124276.1, PHF19, MIR4487, MED17, NAALAD2, CLIC5, C6orf58,
OPTN, ENSG00000227755, TAF4B, MIR548AU, AMZ2, PIK3R3, ACACB, ARHGAP21, RASGRP3, ZDHHC12, TGIF2-RAB5IF, IFNLR1, OBSL1, PYROXD2, ZNF689, CHAF1A, ENSG00000111780, PLEC, ATXN10, MED9, AL359915.1, REL, ITGA7, KIAA0319, HLA-DRA,
PTGES2, NEK1, PADI4, ZZEF1, PLIN5, GRP, MSL1, EXOC7, NACC2, ARHGAP27, HOXC6, PDE4DIP, PAQR5, AC007405.3, BPNT1, AL138831.1, GLS2, PRKAR1B, MPC1, ZNF343, CYP39A1, PANK2, TPX2, LDLRAD4, RAB5A,
AC008403.3, ECD, IL5RA, ENSG00000272980, CCNG2, AL136982.2, BRD3OS, MOSPD3, RNF217, THBS3, MTX1, RAB8B, PCGF3, RPS13, BEND6, RAB6A, OSBP, ASAP3, UGCG, DDX19B, PITX2, TINF2, ALG1, GALK2, MACIR,
SLC30A3, UBTD1, SNX15, RNF186-AS1, KCNH3, POLE3, AL592431.1, IRGQ, ENSG00000229931, GDAP1, LINC01585, HIPK1-AS1, COA8, EPB41, TPM3, ALDH3A2, AC087239.1, ENSG00000235354, BTBD3, SLC49A4, UNC5C, PEX6, GABBR1, AC123595.1, PLEKHG6
